# ZNF213 (zinc finger protein 213)

Organism: Homo sapiens
Source: ChEA3 tissue library, fibroblast
Content: genes co-expressed with the factor in samples of this tissue

Co-expressed genes (300):
CTD-2206N4.4, EIF4BP9, FAM178B, ZPLD1, TBC1D17, CTAGE7P, MAP1S, TICAM1, NFIC, THEMIS, SCAMP4, RP4-673D20.6, SMARCE1P2, DMWD, MYO3B, DOC2B, MAP7D1, RP11-82H13.2, IQCE, BCORP1, RPL21P104, PPDPF, RP11-69M1.4, PROX2, EXD1,
RIPOR1, DDB2, TBC1D30, CHRNB4, SPIN2A, MSI2, F2RL3, TNK2, RPL21P131, KCNV1, FRMD8, KCNJ5, SARDH, CYCSP35, C11orf68, PRKN, CLEC16A, DDX41, TRIM8, MGRN1, RP11-288G3.3, MYADML, FOXP4, PIGL, GSTT4,
GAPDHP47, CDC42EP2, EPN1, GGT7, ZSCAN4, DNAH7, STK33P1, LONRF2, TGFB1, GPR137, CCDC38, CCDC163, SORBS3, TBC1D10B, RP11-162A23.5, COL27A1, PACS1, RANBP3, RUNDC3A, AGPAT3, FLYWCH1, MTND4P6, SKI, ZNF275, ZNF865,
CCNB3P1, HSPD1P2, CIC, FBRS, RP3-522P13.1, CAPNS1, WIZ, AC110926.4, SLC9A1, KRTAP5-4, ZNF787, RPL21P120, CBX6, NCOR2, GNB2, RP13-585F24.1, SCAF1, KBTBD12, RP11-305B6.1, PIP5KL1, CORO7, PKN1, SEC31B, NOS1, PML,
SPRYD3, CDHR3, TVP23A, MARK4, PPP1R13B, POLR2I, ADIPOQ, ATN1, ZNF70, MYOM1, RP11-26H16.1, PRSS27, RP4-800G7.2, SIGLEC15, RPL30P11, PLXNA3, RAB29, TMEM80, CEP170P1, MYPOP, RPS6P20, PITPNM1, ZMIZ1, ENTREP3, GTF2IRD1,
RP4-583P15.15, DNM1P46, CDK19, CIZ1, CDRT4, NAIF1, KLF16, ZMYND8, ZNF491, KCTD2, ZNF716, BICRA, DLGAP4, AKT2, TNFRSF9, HCAR1, SSC5D, TNRC18, TM4SF19, GLIS2, RP11-617J18.1, RP11-701I24.1, ABHD16B, FUT2, FOXJ2,
HLA-DQB1, SUSD6, PHKG1, PAK5, MEF2D, KLHL33, ACSF3, DNAH10OS, CYP1A2, ZNF358, RP11-566K19.12, ATP6V0C, VPS9D1, MRO, EVI5L, ANKUB1, RP11-267J23.1, FAM3A, PIP5K1C, PLEKHH3, HMGB1P45, HSF1, CYB561D1, PPP2R5B, ZNF385A,
TMEM130, MLXIP, BCL9L, CDC42EP1, TGFB1I1, AC073551.1, RP11-248J23.5, HSPD1P1, ZBTB4, AC016582.2, GRM3, MAP3K10, CLPTM1, MEX3B, INAVA, SHE, PROSER3, CEP170B, TRPM4, BBC3, YPEL3, DCDC1, ZNF843, NLGN2, ZYX,
MAP2K2, RP11-434D12.1, MAPK8IP2, RBM23, TMEM14DP, ZFPM1, GRINA, CFAP107, RIN3, MAPK3, ZNF628, EHD2, RP11-771F20.1, GAS2L1, MAN2B2, ARHGDIA, CSF3R, C3orf62, CAMTA2, APBA3, SUCLG1, TCTN1, BCL2L14, CBX4, FBXW5,
SIGLEC14, PLEKHM1, SLC22A9, CYB5R3, MON1B, NR1D1, SPNS1, CH17-60O17.11, IGHVII-44-2D, AGBL2, NICN1, LRP10, OR8B5P, CDC20B, NATD1, LGI1, HSD17B13, GIT1, NFIX, LHCGR, CROCCP2, MICALL1, TMEM127, PIK3R2, PPARD,
CYP3A4, SLC38A12, RORB, FGF9, RP3-342P20.2, TMEM143, MAPT, LY6G5B, TAB3, RBM20, TMEM8B, CBFA2T2, LENG9, PCDH11Y, ZMIZ2, EIF2S2P5, ARHGEF38, ABCA2, DNAAF8, ZNF382, ARID1B, IRF2BP1, ZNF777, OLAH, TESK1,
MRTFA, CD209, FAM131A, GIPR, LRRC8E, ZFTRAF1, PRKACA, MLLT1, ZNF837, PROM2, UBALD1, HNRNPA1P40, AOC4P, MLIP, OPRL1, CRTAM, CCDC142, USF2, IQSEC1, ARHGAP23, PPP1R9B, CTD-2542C24.2, SAMD4B, SRCAP, RAB11B
